Organism: Homo sapiens
Source: miEAA, miRTarBase mature

microRNAs (15):
hsa-miR-365b-3p, hsa-miR-367-3p, hsa-miR-758-3p, hsa-miR-25-3p, hsa-miR-365a-3p, hsa-miR-124-3p, hsa-miR-363-3p, hsa-miR-137-3p, hsa-miR-32-5p, hsa-miR-3163, hsa-miR-21-5p, hsa-miR-548e-5p, hsa-miR-3662, hsa-miR-92a-3p, hsa-miR-92b-3p

microRNA set: TLR3
